IM95
Homo sapiens, Harmonizome dataset DepMap CRISPR Gene Dependency

cell line derived from stomach (Cancer Cell Line Encyclopedia)

Link: https://depmap.org/portal/cell_line/ACH-000919
Set type: cell line
Association: gene-cell line associations by sensitivity of cell line to gene knockdown
Measurement: relative cell proliferation

Genes (895):
KRTAP20-1 MINAR2 PLXDC2 BMP5 TAAR2 SEC11C MS4A3 LRFN5 GARNL3 AP1S3 P2RY10 CUL4A ERGIC2 IAPP MORN2 KDELR1 SMIM8 SGCD MIA2 ABCD2 TEX26 SLC37A3 ZNF43 ASAH1 ATAD1
IL23R GRIA1 PVALB OPRPN ABCA6 RNF182 NPY1R GKN2 RNF24 MAMDC4 ZNF567 F9 CCDC148 MS4A14 AIM2 FPGT MOB3B SRPK2 CXCL17 DEFB112 ZFAND1 GP2 HEXB ADAM2 GRB14
SERTAD3 CCDC66 CD1A MS4A2 STAT1 CEP20 ZKSCAN8 LRGUK LRTM1 FAM171A1 WDR35 ZNF235 CCDC88A CAPN14 XKR3 SIRPD CPA6 EPGN PPP3R1 UBE2D4 RBM7 ZDHHC15 HMSD CCNB2 ADHFE1
SAA4 PRR9 CYP7B1 ZNF19 SCGB2A2 CDH8 SESN3 PPP3CB DNAH12 MTMR10 CYP3A43 TRIP10 PHYHIPL SLC25A40 HS3ST5 GALNT13 HMGN5 VPS13A ZNF136 SSR3 ARMC1 ALDH3A2 IFI44L LRRC19 TMEM248
HACD4 PHOSPHO2 BZW2 TSPAN19 GNAI1 EPS15 FSIP1 CTNS PRAMEF12 ICA1L IFNL1 MNS1 IFNE EXOG CDKL3 IFIT1 FAM171B KRT1 OGFRL1 AP1AR SC5D TBC1D19 TSTD2 MTRF1 CD96
RNASE9 MMP16 ZFP62 TMEM156 PTTG2 BCL7C CCL7 CALB2 MLIP ALDH1A2 C1orf87 GLYATL2 TNFRSF9 RRAGB ANKRD31 FBXL20 SLC17A2 ZNF177 ZNF699 TANC2 ZNF780B FZD3 LAMC1 KATNIP PKHD1
RBM27 ANG ZNF571 ZSCAN23 EPHA6 TAS2R39 FABP3 CCDC158 PPP2R1B CCNA1 ZNF433 PCOLCE2 ARF3 MUL1 MAGEB4 TRMT11 CLGN DEFB118 ERI2 ARHGAP24 GDF5 ASB14 ERAP2 COL19A1 SPEF2
FXYD6 ADGRE1 CCNDBP1 TESPA1 DNAAF6 IL12A TXNDC12 PTCHD4 SERP1 SPINK14 YIF1B MEIOB GRIA2 SNURF CFAP221 IQCB1 WIPI1 CHN1 SSR1 AGBL3 SLC16A4 POLN SEL1L ZNF625 NIBAN1
MAGOHB PLCB1 SMAP2 CCDC54 DDX50 SKAP2 HMGCLL1 MET HLA-DRB5 HYAL4 FBXW12 PCDHA2 ABI1 RPL39L GLRX EYS LMOD3 LCNL1 C12orf42 GPR21 PRKACA PPARG TTC19 PRKCSH ENAH
ZNF229 SESTD1 SUGCT DDR2 SPMIP7 MTA3 ABCB1 PRAME GPR155 CEACAM7 F2RL1 CCDC138 SCGB3A2 TLCD3A CLCA1 HTR4 IFT88 PDGFC MTTP CPA5 TMEM138 USP46 PCDHB4 GBP5 AGR3
RTCA TRIM69 RPL22L1 FBXO25 TLR4 CLCN1 ZNF222 BCHE CCDC175 SLCO1C1 CHI3L2 UNC13C SHCBP1 RLN3 LYRM7 SPTSSB CRBN TBC1D7 ARID5B NCKAP5L PNRC1 WRN SGCB CARD8 AQP9
CACNG3 CPM KATNBL1 ESYT1 ZBED11 GK2 NETO2 RLIG1 PGBD1 HSD17B2 KIF5B EDN1 FIBIN MKI67 UGT2A1 PHTF1 CST11 ZNF586 GDPD3 ELAVL2 SCGB1D4 SEMA3A CCDC68 LIMCH1 CFAP263
MAEL KCNAB1 CMC2 ZBTB34 C16orf89 SUN5 ARHGAP30 TBX15 MAPDA UROC1 ZNF844 ITGA1 CXorf66 CEP290 PUS10 JAML NAP1L1 ARHGAP15 SELENOP KIF9 IL18RAP VGLL3 SELENOT GPR34 TXK
RIOX2 GPR139 PHTF2 SCGB1D2 CD47 SCG2 CCDC126 RER1 TCEAL7 MME CCDC160 CALR MPHOSPH6 WNT1 ANKRD34B CSGALNACT2 ZSCAN20 SLC19A2 TTLL7 C2orf80 GPC2 CCDC172 LGR5 ACADSB IL36R
EPB41 PRKG1 SPANXN2 ALOX5 DDX17 CMYA5 EVI2B B4GALT6 RERGL IFT57 TBX5 SCRN1 CEACAM21 GPLD1 AGTR2 TREM1 CNN3 SGCG CPNE8 XKR6 SLC17A3 ADAMTS3 ZFHX2 E2F5 ATXN1L
ALKAL1 FEM1B EMB INVS SH2D4A ARSK LEKR1 MANSC4 RNLS ZWILCH SLFN14 H4C9 OMG C22orf31 PIAS2 COCH CRTAM ATOH8 CYLD ANKMY2 ZMYM2 H4C2 MSH4 HMCN1 NR2C1
PTPRK OCIAD1 HESX1 VN1R2 CD46 AP3M1 HENMT1 LMBRD1 LGI1 NUBPL CXorf58 CYP4F11 GAREM1 ARMC10 SLC17A8 GAB1 CDH6 TMC2 TMEM167B SNTN CCT8L2 PIGW EPB41L5 RBM45 MAK
NEIL2 PCDHA13 STKLD1 KIAA0753 MYH3 NDFIP1 COL3A1 FNDC7 MAP1LC3B2 ANO3 BTBD7 TSPAN11 ADORA1 CLEC4M MTNAP1 GCNT4 BBIP1 AGK APEX1 ENTHD1 FAM220A C22orf15 SSR2 DMXL1 IL18
MORF4L1 CTNNA2 UBR2 AIDA ZNF730 FOLH1 FCGRT ZMAT4 TMEM50B LYPD4 FAM111B MTAP HGF ATXN3L ZBTB9 RWDD2A ST3GAL6 H4C8 BBS2 CRY1 LGALS13 NDST2 PHACTR2 KYNU PTGES3
DSEL HYCC1 KDELR2 PCNP NDP DPY19L1 KRTAP19-1 TNFSF12 ARL8B SULT2A1 RNF212B LRFN3 CRYBA1 ZNF823 GBP7 ZNF343 WASF2 SHC1 MR1 UBD MTERF1 TTC7A ZNF257 MYSM1 SEC14L2
PADI2 NANOGNB BICRAL CABCOCO1 TENT5D IL7 DEPDC4 UBE2Q2 OTUB1 TMEM244 UBTD2 ARL2BP HOXC5 OLA1 IGF2BP3 LCN12 MEDAG TEKT1 L3MBTL1 MS4A13 IFI30 GOLGA5 WFDC10B MORN5 ZNF215
IRAG1 CTNNB1 ZNF311 SPATA45 CNGA1 GSDMA ZNF789 IGFL2 C6orf89 SLFN13 LRRC39 PTP4A1 SLC4A8 BPIFB4 FAM135A DEFB129 RALGAPB ZNF385A GRIA4 PDE6D FRK KDM7A KHDRBS2 COL4A3 FGF8
PDP2 SPINT4 ARHGEF33 ARHGAP5 SPTLC3 MYPN LPCAT3 EPHA3 SOS1 FAM187B CEP15 S100G PRSS3 RNASE8 ZNF441 SPOPL WNT5A DEPDC7 DNAJC10 PROKR2 WIF1 C10orf71 CISH MAP3K1 CTDSPL
PLEKHA8 TMEM92 NRCAM VDAC2 GIMAP4 MYG1 CYBB LRIF1 SRI ZSCAN4 RBM44 ZFAND6 CRHBP CMTR2 H2BC10 HOXC6 GLRX2 ZNF480 NDUFAF2 SMIM21 AP1G1 MYNN ODF2L DSTN ZP1
PROX1 FSHR SEMA3D SCN3A EML2 CETN3 DNASE2 IHO1 CNGB1 WBP2NL OCIAD2 SAMSN1 RFESD SEC14L1 SV2C SLK PARP8 STEAP2 TNFRSF17 ZHX1 TCF20 IL17F ZFAND3 CAST GZMA
NIT2 PMP2 ZNF347 CCDC63 SNAP91 CEP126 MEMO1 EFHD2 LRRC1 CD163 AP3B1 IL17RD LCA5L CAB39 PAFAH2 KRTAP19-7 GGA2 DIPK1A ZFYVE9 PYY BICD2 SLFN12 RAD18 SLC9A2 MDM4
C4BPB HORMAD2 TMC5 SCAF1 ERBB2 KPTN FBXO39 ISYNA1 MFAP3L TTC23L CTSO USP29 ARMC3 UNC13A RNF6 SPATA31G1 IMMP1L FKBP9 COL13A1 ATL1 TSC2 PUM3 PGBD2 SLC26A4 FFAR2
ELOVL4 WDR88 CYSLTR1 FASLG TM9SF3 DGAT1 TMEM41B DCLK3 IL16 TXNDC9 BPI MNDA PPM1D IGFL3 MTX3 TICAM2 ZC3H14 USB1 ZNF22 UBXN2B NR1D2 SAXO6 EEF1AKMT1 EXTL3 GABRA1
DSG4 ZNF675 UQCR11 TDRKH ZNF410 STX2 IER3IP1 KIAA1143 NDUFS6 BCAP31 GHR C8B S100A8 GLRA2 LRRC72 SP7 FBXO6 CAGE1 MFAP3 CCDC7 AKNAD1 MMP9 DNAJB11 THRAP3 DMGDH
SULF1 CCDC169 RALGAPA2 MINPP1 ZNF880 SAMTOR DNAJB9 CHCHD3 COIL TMED5 TTR ZBED8L SPATA17 ANGPTL5 BOLA3 ARL5B PCGF5 IFT46 ACP7 SAFB SLC6A4 HIKESHI CYP4F2 HCN1 ZNF280B
ADAM23 INIP ERVFRD-1 MYH6 PPP1R14A SUMO1 SLC7A13 YIPF1 LCN15 GDNF POU5F1 CYSLTR2 PUM2 THAP6 LCAT NOXO1 SLCO6A1 CC2D2A STRN3 RABEPK NME5 SGK2 PIR HSP90AA1 ZNF256
IRF2BP2 SLC39A3 KXD1 SALL2 SERPINB8 TLR7 C8orf48 MS4A6E TSC1 KCNA2 ATRAID DNASE2B YJEFN3 NEXN ZNF415 DOCK3 KCNH5 PRSS21 SLC35G2 CCL23 SERPINB5 MED23 ATP5PF HTR3E RREB1
RNF11 STXBP5L SIGLEC7 KCNU1 TAS2R40 CHTOP IPO5 BPNT2 CACNA2D2 BAZ1A PRG3 PARP11 EXOC2 TGFB2 PIK3R1 LAYN C5orf22 HOXB6 VAMP4 KCNIP4 SLC38A6 KRTAP19-2 SLC25A51 CIMAP3 COL6A6
TES HCAR1 ERP44 FAM133A LTF CRYAB KRT77 DENND2A C8orf34 S100B AMMECR1 SLC25A5 EGFR ZNF474 SPAST IQCN CT83 UBE2J2 SPANXN4 FRY ZNF658 CPAMD8 RHOC MTCH2 MCMDC2
CCNP SAT2 LRRC7 HYDIN DNAI3 CLEC12A TREM2 TMEM232 SCGB2A1 BMP2K ADA SLC9C2 CNOT2 TIGD4 PPP1R15A CIAO2A PAIP1 IL5RA STXBP3 ZNF280A SLC36A4 PDIA4 HTRA2 AMZ2 SLC22A17
ASNS ZFYVE16 NRAS IL5 BPNT1 OOEP RASGRP1 NPY HUNK TYK2 SLC39A12 MYBPHL TOMM70 ZFR CETN2 MAGI1 ENTPD1 APOL1 CDKL2 ZNF570
